Factor: F16B12.6 (DUF7747 domain-containing protein)
Species: Caenorhabditis elegans
Database: GTRD 18.06
Method: at least one ChIP-seq meta-cluster of the factor in the promoter, -1000 to +100 bp from the transcription start site

Bound genes (2287):
Y22D7AR.2, 21ur-11529, atp-3, eif-3.D, Y87G2A.16, emb-5, pafo-1, sly-1, ari-1.1, uba-5, nrde-4, M04B2.11, F53G12.12, pfd-3, F10E9.7, ZC262.2, nhr-142, cars-2, Y71A12B.30, nonu-1, Y71A12B.31, ekl-1, rpa-1, snb-1, ral-1,
set-4, C09H10.11, sec-16A.1, efl-1, Y39A1A.28, rsp-6, W03H9.2, npp-22, F33H2.2, M04B2.13, apg-1, F44E2.8, F39H11.1, F47B7.2, lin-28, sls-2.1, Y51H7C.3, rpia-1, F21D5.7, cdk-7, ave-1, F25H9.7, crh-1, mrps-15, imb-1,
nos-3, col-8, eif-3.J, K10B2.4, smu-1, col-38, dyf-2, inf-1, F01D5.14, mig-5, ept-1, mrpl-19, fncm-1, nsun-5, F25B4.4, set-26, rbm-7, imp-1, pek-1, ZK1098.2, npp-1, cyn-7, F35G12.7, K12H4.5, tmem-39,
bckd-1A, ccz-1, C04F5.9, Y49E10.t1, lsy-13, K06H7.2, VW02B12L.2, pqn-51, fbxb-88, W08E12.7, arr-1, Y39G10AR.9, mif-1, npp-16, rsp-2, F25H2.15, klp-18, dhhc-4, mrps-28, swp-1, Y38F2AR.16, Y48C3A.25, D1007.20, gclm-1, 21ur-7304,
F27C1.2, linc-8, Y48G8AL.18, orc-1, drr-2, agl-1, nfya-1, rps-17, C25A1.1, sel-2, ciao-1, let-630, M01F1.4, denn-4, T21B4.t1, M02E1.1, Y105C5A.1268, rbd-1, B0432.10, ints-5, unc-50, rpl-39, Y55D9A.2, ceh-38, B0041.8,
sphk-1, pqn-27, C34E10.10, pqn-41, T23H2.3, lhpp-1, rpl-12, cdk-11.1, gmn-1, C24H11.2, 21ur-11261, cogc-8, Y76B12C.3, Y25C1A.8, wip-1, pbs-6, Y71F9AL.9, cyc-1, plp-1, eftu-2, clec-196, mtcu-2, T02E1.2, K02F2.11, F37F2.4,
twk-5, vps-33.1, C39F7.5, H35B03.2, rpl-7, sql-1, F36D4.11, ufd-3, 2RSSE.4, F30A10.9, prel-3, gpr-2, spas-1, ric-19, ife-2, abcf-2, E01B7.2, C08F8.13, T14B4.3, set-2, W04C9.2, epg-6, Y48B6A.21, cdk-9, T10B5.4,
zyg-1, hex-3, R13A5.16, ccf-1, cyl-1, B0412.6, rpl-31, bpnt-1, apa-2, rplp-2.1, eif-2Bepsilon, rsa-1, glel-1, cyn-1, clec-53, snu-13, icd-2, rnp-6, Y43F4B.10, rab-18, F22B5.6, aipl-1, ostb-1, dnc-1, 21ur-2237,
sec-61.G, 21ur-13227, nuo-1, 21ur-14806, C02B10.4, aco-1, haf-3, wdr-48, spd-1, F29A7.3, K07A1.15, acin-1, ubc-18, Y48A6B.3, cdt-1, mfap-1, nxf-1, ztf-9, gon-14, ZK632.10, npp-18, dars-1, pfd-6, Y47G6A.22, nstp-10,
zipt-9, ZK154.4, sri-5, R07E5.16, tofu-6, supr-1, his-37, ctr-9, R12E2.13, F02E9.5, daf-31, orc-3, rad-8, Y106G6D.5, K04C2.t3, eif-2gamma, 21ur-3824, mir-8186.2, acl-2, rpl-37.1, K07D4.2, rps-14, mrpl-44, rpl-41.2, rbpl-1,
ubr-4, ZK970.11, hsr-9, uev-1, tost-1, wdr-5.2, klp-15, yif-1, pfd-1, hpr-9, C39F7.7, mcm-5, Y53C12A.6, Y71G12B.30, npp-3, 21ur-7423, mrps-34, Y47G6A.33, cogc-4, H04D03.5, exos-8, mir-353, piki-1, coa-3, strl-1,
golg-4, Y32G9A.2, K02E7.12, T03F1.12, clh-5, gex-2, eif-3.B, H35N09.2, rps-8, rpl-23A.2, lsm-7, pbs-2, pir-1, W02H5.2, C30B5.2, cdk-11.2, chk-1, nath-10, F49E8.7, fbxa-4, F08F8.9, Y55F3BR.1, F54D8.6, asd-1, urm-1,
H06I04.8, memb-1, F36H1.17, lsd-1, T07F10.3, smgl-1, lin-7, tbc-14, C34F6.9, drap-1, T23F6.3, F44B9.11, rpl-10L, F10E9.11, Y54E10A.6, F59C6.19, Y54G9A.7, brc-1, fbxa-141, rsa-2, F19B10.1, rpl-30, W02H5.17, jtr-1, attf-2,
nrd-1, C27C12.4, Y73F8A.26, lnkn-1, nse-1, F29F11.7, mtm-6, npp-14, ldp-1, B0250.5, B0393.12, mrpl-32, R04F11.2, Y22D7AL.10, prcc-1, T20B12.3, C36C9.t1, Y53C12A.11, unc-69, abcf-1, Y38A10A.10, vps-37, lin-54, mrps-18A, fust-1,
lin-53, B0285.3, F25E5.1, cwf-19L1, wht-3, mrps-10, Y37E3.29, pnn-1, aka-1, cul-3, F13A7.14, Y24D9A.10, eef-1G, C34F11.16, ZK546.2, cye-1, rpb-5, F43H9.3, sre-1, mel-28, C28G1.t1, citk-2, emc-6, tmed-12, ile-2,
ubq-2, prmt-1, R01H2.8, adpr-1, 21ur-11966, metl-1, Y41E3.7, rbm-42, eif-2Bbeta, ostf-4, C36E8.11, atg-3, nra-2, R06C1.4, C33A11.2, F48E8.8, rbm-5, Y45F10D.7, cct-8, piga-1, Y104H12D.2, B0250.19, nxt-1, cyn-15, mcm-3AP,
manf-1, eif-6, gly-9, exos-4.1, gly-5, mrpl-12, arp-11, C45G9.11, CD4.11, flap-1, mek-1, C01G10.7, lsm-6, rpl-17, ire-1, abcf-3, tufm-1, hsp-60, lhgd-1, F26D10.23, C02B8.6, sars-1, T21B10.4, smc-4, mcm-3,
grwd-1, rps-19, txdc-9, par-2, W09D6.t2, lin-13, sup-39, dot-1.1, C36A4.12, wve-1, Y37H9A.4, unc-116, usp-50, C26B2.7, lin-9, dock-11, Y43F8C.7, tre-1, Y54G11A.2, icd-1, cku-80, hsp-3, gap-3, ify-1, cpi-2,
tim-1, F38B7.13, F47G6.t1, F39B2.3, epg-7, Y17G9B.5, M163.19, sec-5, Y51H7C.7, sep-1, rpl-24, lin-15B, acl-6, prp-8, mrt-2, zyg-8, npp-25, spin-4, F36A2.9, mut-15, rbbp-5, F08D12.12, lin-23, T27E9.2, madf-10,
dnj-28, ivd-1, ztf-3, ubc-12, ppm-1.D, rplp-0, Y54F10AL.1, bub-3, zyg-9, W03F9.1, hpo-32, eif-2Bgamma, fbxb-85, Y54E10A.10, idh-1, F10F2.12, ppm-1.A, Y76B12C.4, W04C9.4, emb-4, ekl-4, dnj-14, 21ur-11151, Y75B12B.11, F08F8.10,
natb-1, Y47H9C.8, teg-4, Y69A2AR.18, B0511.12, R12C12.8, nucl-1, tif-1A, rsp-7, cebp-1, F07F6.2, erh-1, dao-5, uso-1, lst-6, fib-1, pbs-3, frm-10, T10E9.8, vha-19, C52E4.8, unc-59, C24D10.4, rab-7, C16A11.2,
W08F4.3, ahsa-1, Y24D9A.9, 21ur-13616, Y82E9BR.19, mel-46, nmat-2, mib-1, rnr-2, ZK994.t2, hmgs-1, CD4.19, ubc-6, T27A3.9, C09H10.13, tomm-20, anr-58, T19A5.13, C42D4.18, fbxc-44, dad-1, F41H10.4, tmed-1, cel-1, hrpu-1,
mrpl-35, lst-5, mrpl-49, Y49E10.32, sup-35, tbck-1, B0207.6, Y82E9BR.30, lmp-1, fkb-1, cls-3, T10B5.3, mtrr-1, Y37E3.21, srpa-68, immt-1, Y69A2AR.39, let-418, R12C12.6, mlc-5, F54C9.12, R186.8, gcsh-2, cor-1, pfs-2,
cox-6B, F11A6.15, gst-43, rpc-1, lin-35, F43C11.14, bop-1, F48A11.4, cids-2, ran-5, cdc-14, ccdc-12, tag-340, rsl-24D1, F09E5.11, Y54F10BM.9, skpt-1, wrb-1, Y38H6C.16, usip-1, arv-1, 21ur-6279, fars-3, haps-1, F40F9.14,
rpt-4, lin-1, crt-1, rab-11.1, copz-1, F26A1.1, dnj-11, snr-3, trap-3, fbxa-146, F25D1.11, smrd-1, C47G2.4, mog-4, R151.11, slc-30A9, R01B10.2, vps-32.1, rpt-6, K11H12.12, mel-32, hel-1, cyn-3, Y48A6C.4, F29F11.12,
gbas-1, F54H5.10, phac-1, lron-10, gss-1, Y46G5A.40, ZK1321.4, Y71G12B.10, F12F6.14, T28D6.6, epg-5, jmjc-1, C27A2.10, vps-25, C17H12.32, Y94H6A.5, etfb-1, ucr-2.2, cebp-2, akir-1, 21ur-5389, cyk-3, sup-46, W01G7.4, rps-4,
dsh-1, F28D1.13, cccp-1, smr-1, W04A8.6, uba-2, C17H12.35, taf-11.3, chmp-7, tipn-1, fem-1, tag-281, Y17G7B.24, nbet-1, C36A4.4, tpp-2, eif-1.A, spat-2, F53E10.6, cpf-1, Y92H12A.5, moa-2, cfim-1, rpr-1, F54E7.11,
B0524.6, F56C11.3, pyp-1, nssp-71, ears-2, nlp-4, ncbp-1, mrpl-37, pola-1, spd-2, cars-1, C01G12.12, cpsf-2, ZK287.7, C24H11.13, nra-1, lpd-9, lig-4, angl-1, fbxa-64, vbh-1, T06D8.9, snr-6, sam-4, pdi-6,
phm-2, rpt-3, Y41C4A.23, suf-1, klp-19, dhhc-10, R04F11.5, malt-1, F37F2.2, fbxa-67, K02A11.12, R06F6.12, cyn-10, linc-27, edc-4, mif-3, W03C9.5, D1065.6, mgrn-1, T24B8.10, T28D6.13, 21ur-10927, T10E9.2, taf-11.1, arrd-21,
Y41E3.8, C33A12.3, F53A2.9, Y55F3AM.9, mcm-10, ZC477.3, ddx-19, Y46E12BL.2, rpl-22, pcaf-1, aco-2, K07C5.13, mrpl-28, R08E3.3, mdt-19, ehbp-1, zipt-11, F20D12.12, copa-1, F31F7.5, atm-1, cpna-3, vem-1, srh-89, F12A10.8,
K01G5.10, slc-25A32, K08D10.13, eelo-1, sop-3, dcn-1, vars-1, rpb-11, rbm-39, ppk-3, hinf-1, teg-1, egg-5, tmem-107, pisy-1, akap-17A, F09E5.3, baf-1, set-16, phaf-1, F26F4.9, F35D11.4, smo-1, trmt-10A, pcf-11,
F14F7.t1, sna-3, taf-8, C01B10.9, F01F1.3, F35F10.1, pbs-7, tom-1, 21ur-12756, C07H6.9, ppm-1.H, C36C9.6, enu-3.2, C29E4.13, Y50D4A.4, ile-1, Y42H9AR.4, C17C3.23, cdc-73, cox-5A, uad-2, ZK643.2, eif-3.E, gcna-1, fcd-2,
W09B6.4, mex-1, snr-7, hgap-2, rgr-1, K04C2.9, C27C12.1, W09C5.1, tut-2, cmtr-1, C18B2.4, cap-1, gei-14, K09C4.10, nduf-11, K12G11.12, mys-4, E01G4.7, fbxa-24, hyls-1, F54H12.9, trap-2, gpb-1, stc-1, slr-2,
glt-3, ints-11, R03G5.6, cept-2, sls-2.8, C36C9.t3, fdx-2, cnk-1, wee-1.3, D1007.22, rpb-3, nduv-3, Y17G7B.18, fbxa-145, Y62F5A.12, nduf-9, eef-1A.2, prx-19, mut-7, smap-1, spr-2, cdc-37, T25G3.1, panl-3, fipp-1,
Y87G2A.18, ect-2, ndua-7, nfx-1, F54C9.9, F13H8.2, B0205.9, rpl-36, F27C1.17, C45B2.6, Y67H2A.2, R151.12, cogc-2, eef-1A.1, ubl-5, ndc-80, F38A5.2, ZK512.2, C39E9.12, rps-15, ndub-8, gmps-1, zfp-3, ruvb-2, C16C2.8,
lcmt-1, ZC328.5, sec-3, CD4.14, C07H6.2, hmg-4, F26F4.14, Y39E4B.6, F56F3.10, Y77E11A.7, vpr-1, rpl-32, cuc-1, H20J04.6, C15C6.3, F44B9.8, clec-104, W05H12.4, mir-2218.1, Y105C5A.1272, Y37E3.22, sdz-1, meic-1, Y73E7A.6, mboa-6,
tag-72, rpl-15, metl-2, xpb-1, cct-1, T04A8.8, C31E10.6, micu-1, thum-1, F27D4.4, ubxn-1, gck-2, F13G3.10, M142.5, F46B6.15, rpn-11, F58G1.11, spd-5, ari-1.4, fbxc-23, Y50D4A.1, eif-2Balpha, Y47D3A.1, sas-6, wdr-46,
T07A9.15, pph-4.2, R53.9, rif-1.1, sas-7, Y23H5A.9, K04F10.3, F32D8.13, Y71G12A.4, kbp-4, mrpl-1, clu-1, F26E4.14, ttb-1, K07D4.1, perm-3, F27C1.16, C33E10.9, C02F5.10, eef-2, F40F9.15, nsf-1, srh-16, K08F9.4, C35B1.2,
evl-14, T11G6.4, C24G6.10, ndus-8, dhhc-7, ints-1, F55A12.11, exos-3, T10B5.13, rfl-1, 21ur-12499, ifet-1, vps-20, rpl-3, zoo-1, cyb-1, copg-1, san-1, rft-2, cox-14, F58D5.13, F25F6.t1, T21B4.18, cul-4, iff-2,
calf-1, gtsf-1, ocrl-1, H41C03.3, F36H1.13, lact-9, C35D10.18, R10E11.9, C48D1.1, dnj-19, C06A5.3, F53G12.16, tin-44, R06F6.8, F32A11.1, C15H11.11, hat-1, F45F2.10, mrg-1, trpp-10, C03B8.3, cdk-8, gras-1, Y34D9A.3, hrpk-1,
trap-4, eas-1, arp-1, dpy-30, C25A1.16, usp28, Y66D12A.21, hpr-17, psf-1, Y59A8B.24, cus-2, ncl-1, F40F8.1, rae-1, T25G3.3, ZC434.4, spop-1, npp-15, C34C12.12, B0495.5, ZK1127.5, C47E12.2, C26B9.1, F36D4.5, tag-65,
alh-9, pygl-1, Y49F6B.8, F55F10.1, spcs-2, cids-1, R12E2.18, sas-4, WBGene00195249, rps-12, gpap-1, pals-27, grld-1, F25F2.1, pcn-1, mdt-18, Y66A7AL.2, F56F3.11, mrpl-15, ZK637.14, F58G1.12, spot-1, ZK1098.13, rpoa-1, C04A11.2,
unc-85, F14F7.6, F57B9.1, AH9.7, elof-1, prpf-4, T28F2.2, F32D8.7, pdp-1, sut-2, Y71G12B.13, ran-1, spt-5, H06I04.9, Y47G6A.3, lrpr-1, atg-9, maea-1, pqn-21, ddp-1, lsm-1, K02E7.4, C03H5.3, mage-1, cup-14,
ZK795.2, vha-10, vps-51, ndab-2, cox-4, fzy-1, lmd-2, Y111B2A.25, ctf-4, F48B9.8, pmlr-1, W09G10.t1, coh-1, mrpl-17, fbxa-11, mnat-1, hut-1, taf-4, C46C2.12, nrde-2, brd-1, vps-28, cyp-25A4, mcm-6, 21ur-12120,
atg-16.1, C34G6.12, orc-5, C24G6.12, skr-18, atx-2, unc-16, pgam-5, Y43B11AR.7, rps-15A, lelo-4, W02H5.11, F54D10.5, rcat-1, gcn-2, dcaf-1, tsr-2, sut-6, spat-1, kel-3, Y55F3BR.t1, cct-6, Y61A9LA.12, xpo-2, rha-1,
C27A2.t1, prp-31, col-2, cpsf-1, dpff-1, nefr-1, ttc-4, czw-1, K11H12.13, rbg-2, trr-1, rpa-2, T12G3.11, his-24, mdh-2, B0205.8, pqn-20, nars-1, dnj-10, Y71F9AL.19, T27A3.12, rnp-2, Y48G1C.8, F18A1.7, tufm-2,
seip-1, hip-1, F54E7.10, chn-1, hpo-12, tbc-20, D1065.7, K04C2.t2, Y32B12B.2, Y39A3CL.3, arrd-19, F35A5.8, mai-2, C01G8.10, T07D4.5, natc-1, rde-1, sls-2.4, F08B6.1, rpl-11.2, pid-3, wwp-1, F32E10.10, rpl-7A, rps-20,
psme-4, F39B2.14, rsp-8, sqd-1, cyn-12, Y75B12B.12, bed-2, nifk-1, mppa-1, T23G11.12, C26D10.4, cdk-5, pifk-1B, Y71F9AM.7, mrpl-55, maph-1.3, dnj-22, 21ur-13424, rib-2, air-2, ddx-46, ints-4, Y41C4A.9, dagl-2, F57B10.17,
kle-2, K07H8.14, C09H10.5, K06H7.7, F22G12.4, T09B4.2, atp-2, mei-1, cyc-2.1, gmpr-1, C56C10.14, Y53C12A.3, uncp-18, ZK973.8, rps-26, dnc-3, iffb-1, 21ur-6721, ech-4, W04A8.2, F54D11.4, tag-266, mix-1, F33H2.3, arf-6,
npp-12, popl-1, gfm-1, Y94H6A.3, F36D3.1, mcm-4, tba-2, Y59C2A.2, R10E4.1, vha-1, sec-61.B, enee-1, eif-3.I, set-17, rpl-36A, C47G2.6, Y82E9BR.3, set-3, C36B1.16, Y48C3A.20, D2096.14, arx-3, ZK1248.19, lin-46, C46C2.8,
ZK1248.15, zip-4, F31D4.2, pole-1, lpd-6, ufc-1, K08F11.6, srpa-72, ppcd-1, F01G4.6, sco-1, K08F4.3, enu-3.1, eelo-2, dsh-2, hst-2, Y37E3.20, T28D6.10, Y47H9C.14, M04B2.12, mdf-2, athp-1, Y39B6A.43, isw-1, dld-1,
vps-4, sek-3, C34C12.2, snt-2, Y45G12B.2, mbf-1, uri-1, CD4.18, R186.3, snfc-5, C52E4.7, gbf-1, rpn-9, C31E10.5, mat-1, T06G6.15, C08F8.9, cert-1, ppfr-4, tag-280, C56C10.15, asg-1, polk-1, F33C8.9, R07E5.17,
npp-10, Y105E8A.2, F53G12.15, misc-1, Y39A1A.22, F57A10.2, maa-1, cisd-3.1, pnpt-1, ctnb-1, rpt-5, cct-7, rpl-6, lsy-22, B0041.9, rps-27A, Y106G6H.16, col-72, Y53G8AR.8, E01A2.9, M70.5, rme-8, pas-4, agef-1, npp-2,
Y49E10.34, lpd-7, R11H6.5, Y97E10AL.4, xnd-1, C24D10.47, F47G9.6, Y75B8A.19, C27F2.9, clsp-1, F44E2.9, rde-8, T24D1.2, F31F7.6, lex-1, spcs-3, B0495.9, T07F12.2, Y75B8A.31, suca-1, nap-1, F56A8.3, pifk-1A, srbc-82, qars-1,
F17C11.15, mrpl-18, znf-706, fbxl-2, C29E4.15, har-1, Y59C2A.3, F54C9.14, snrp-3, K04G2.14, mfsd-13.1, T22C1.1, 21ur-5528, aakb-2, tin-9.2, C54E4.10, icp-1, iglr-2, rpb-4, rnh-2, cox-6C, atp-1, dhs-11, tbcd-1, pas-6,
F25B5.3, Y73B3A.4, rpl-34, rps-6, dnsn-1, F02E9.1, mir-51, C01F6.15, mtg-1, 21ur-13014, fbxa-13, Y71H2AM.11, algn-5, prp-19, Y41E3.459, idh-2, F33H2.8, aars-2, pus-1, tlf-1, exos-2, K01A11.3, F59A2.5, pen-2, sip-1,
21ur-7899, disl-2, let-754, tpan-1, nog-1, C34G6.13, Y119D3B.12, F25F6.3, nmt-1, set-21, pir-2, ubc-7, ZK512.8, M03C11.3, swsn-6, hrpu-2, Y67D2.2, mafr-1, C28G1.9, Y41D4B.4, trm-2A, K08A8.8, K08F4.14, W09D6.t1, rsp-3,
gex-3, mes-2, F36A2.7, ubc-19, rpl-18, mcrs-1, Y53F4B.47, asg-2, smc-3, plrg-1, aqp-10, F42A10.5, fbxa-77, F26G1.1, timm-17B.1, taf-12, syf-2, ndx-6, Y53G8AR.6, cgh-1, T21B4.19, cpn-3, erm-1, pqn-53, prp-9,
F29F11.13, R04A9.3, R01B10.7, Y49F6B.2, 21ur-8401, bmy-1, eel-1, F33A8.11, piit-1, ima-3, Y53F4B.9, dpm-3, erd-2.2, cisd-3.2, K01G5.11, usp-3, wdr-5.1, rps-7, pdhk-2, F09G2.2, spgt-1, nasp-1, Y54G2A.58, tbc-11, jmjd-4,
ppm-1.G, eco-1, W04C9.6, cul-2, his-62, mdt-1.2, zfr-1, mag-1, taf-6.2, unc-61, T26E3.4, adr-1, his-67, F47B10.12, duo-1, tdp-1, T24B8.22, ecps-1, bet-2, R53.11, Y69A2AR.1, Y59A8B.12, F12F6.13, C29E4.12, snr-5,
rme-6, gldi-8, Y38A10A.7, intk-1, C07A9.14, F10E7.5, T22C1.12, npp-9, Y54E10BR.2, ZK484.9, sucl-1, fbxa-76, ttc-7, cnep-1, top-2, dscc-1, mrpl-47, mrps-18B, rpl-37A, hpo-40, tag-267, mrps-16, eif-3.H, tftc-1, romo-1,
R148.3, txdc-15, atg-4.1, F59C6.15, K04C2.11, ppm-2, spe-48, nprt-1, lias-1, T07D3.12, F37D6.3, sqv-4, C09H10.20, F44G4.3, Y54G2A.40, nhl-2, K07C5.3, F33C8.7, exo-1, dph-3, Y66A7AL.3, nurf-1, gtbp-1, F08G2.13, epg-8,
21ur-13550, xnp-1, ced-9, pqn-70, B0280.9, F29A7.6, rps-3A, sec-15, K04G7.1, F25H9.2, F26F2.7, Y41C4A.11, Y37E11AM.2, C36C9.9, cdc-6, spn-4, rps-24, T24B8.7, luc-7L3, C24D10.6, mrpl-38, rps-28, C47D12.2, fars-1, nck-1,
cpt-2, dnj-7, hpo-9, dlc-1, smu-2, Y61A9LA.10, B0303.4, F19B2.6, F54A3.10, vha-16, prp-40, spe-6, F47D12.9, sod-1, F09G2.14, lin-5, usp-48, C06A1.9, T26A5.10, C55A6.1, chil-24, ahcy-1, linc-2, his-61, rbm-12,
21ur-12380, B0334.12, usp-14, ndk-1, ZK686.2, cdk-2, tbb-1, Y49E10.16, F56G4.6, mocs-1, C01A2.1, smy-2, rde-10, C17C3.22, Y66D12A.10, trpp-6, frg-1, dnc-2, F48C1.6, F26E4.16, knl-3, fce-2, Y75B8A.18, dog-1, C08F1.8,
snf-6, abhd-12, tcer-1, gskl-2, LLC1.120, abtm-1, mir-354, ZK858.6, eif-2A, vps-33.2, ztf-17, nhr-47, ehs-1, ooc-3, hpo-29, usp-39, sftb-1, rpl-27A, bud-31, F25H8.2, Y39B6A.37, nduc-2, gob-1, Y53F4B.54, F47B7.10,
fan-1, trap-1, C45G9.2, zhit-1, cyn-4, F02E9.3, Y81G3A.1, spe-39, sax-1, glr-6, rnr-1, ubxn-6, F11H8.6, slc-30A5, K11D2.4, C46C11.5, cic-1, ccnk-1, C55A6.10, sel-5, C28G1.2, let-391, Y53C12B.1, 21ur-12807, rpn-13,
nprl-2, T23F11.10, M106.6, vha-8, gck-1, rde-3, pash-1, arx-6, rsp-5, K11H12.8, K08F11.7, timm-23, T08D2.2, ntl-11, nyn-2, rpl-19, bra-2, F14E5.2, srd-4, rnf-1, snr-4, Y53F4B.11, K02A11.11, C36C9.8, 21ur-13751,
dyf-3, fbxa-65, F25B5.6, scpr-1, dnbp-1, ZK994.7, chaf-2, ngat-1, Y39G8B.12, Y54G9A.17, linc-78, C07D8.6, cdkr-3, ntl-2.1, F44E7.9, mir-1831, Y71H2AM.3, tasp-1, C34D4.4, Y57E12AL.6, fbxa-10, T10B9.12, linc-92, rbmx-2, Y116A8C.9,
rpl-13, anr-45, ndab-1, M01G5.1, F55A12.15, C26F1.3, nst-1, F27D4.7, phb-1, rbx-2, T23B5.3, ooc-5, W09C5.9, rps-21, CD4.17, mir-800, cdl-1, F53H1.4, rpl-5, chch-3, mev-1, erfa-1, pinn-1, iscu-1, DL2.1,
C16C10.4, mir-5595, sld-2, ttc-5, pole-4, dbt-1, mak-2, mcd-1, did-2, ndua-8, Y77E11A.t2, F10E9.5, polh-1, C18D11.3, aps-3, B0412.7, sup-6, Y60A3A.8, Y37E11AL.3, tmed-4, fau-1, dkc-1, rad-23, ccch-3, ZK524.4,
pde-12, icln-1, rsr-1, knl-1, immp-1, rpl-35A, R08D7.4, rps-3, rbx-1, rpl-18A, F19B6.1, B0284.3, Y39G8B.1, F09E5.9, F25F6.t2, T24D1.6, eef-1B.1, T01H3.3, W09D6.10, F55F8.3, dib-1, rfc-4, F29F11.9, Y47G6A.14, E02D9.1,
Y48G8AL.17, golg-2, F58F12.1, alg-2, nkat-3, B0511.17, nduf-2.2, mdt-6, nduf-6, F29C4.9, Y32G9A.13, snu-23, mis-12, F25F6.4, rab-5, C52B9.4, paa-1, mir-4936, W09G3.8, W04G3.5, 21ur-7955, K08A8.4, vig-1, Y43F8C.22, zwl-1,
szy-20, rpt-1, hmgr-1, rps-9, eif-3.G, Y119C1A.1, ZK632.11, hrpf-1, C18E9.5, cpf-2, rps-27, rpl-14, K07E3.1, ostd-1, F22G12.t1, citk-1, rpb-10, snpc-3.4, F23H11.5, B0393.10, fubl-2, serp-1.1, tofu-1, tsp-12, Y87G2A.1,
nol-6, mett-10, tag-325, mep-1, T12B5.16, C24H11.t1, nbs-1, ant-1.1, F53H4.4, nfi-1, rpn-6.1, mrpl-45, ZK632.9, D2024.4, F20H11.4, bath-42, jhdm-1, gld-3, rpl-10a, mrps-17, F10E9.4, his-72, C41D11.3, rom-5, mppb-1,
eif-3.C, rsp-1, rer-1, gmeb-1, F09E5.18, Y71G12B.35, reps-1, F43C11.6, ssl-1, Y82E9BR.27, F54C9.16, pab-1, R12C12.13, rha-2, H14E04.2, sftb-2, 21ur-14704, M28.13, phb-2, F32H2.10, rnf-121, T10D4.6, skih-2, tmed-10, rpl-4,
pro-1, swsn-3, 21ur-11631, nuaf-7, elb-1, rgef-1, pqbp-1.2, gpr-1, Y82E9BR.t1, phka-1, C34F6.18, rpl-28, cdc-7, rps-29, T06G6.13, cosa-1, R53.4, bre-5, madd-3, dpy-23, 21ur-14724, C49A9.10, rom-4, acs-19, F08G2.5,
C36E6.2, W04A8.1, rpl-9, ppgn-1, csc-1, slmp-1, simr-1, ndx-4, cct-5, tiar-1, scc-3, mir-5549, ZC404.1, F01D5.12, cct-4, F07E5.5, sec-24.1, trpp-9, Y61A9LA.3, rfp-1, rpl-35, rpl-26, syf-1, pas-5, pals-22,
ani-1, rict-1, psf-3, Y39A1A.21, Y52B11A.19, ril-2, ZK795.3, atad-3, spg-7, Y69H2.7, pri-1, cogc-3, npp-19, C33A12.4, cwf-19L2, kbrl-1, C26F1.13, sac-2, Y71H2AM.20, 21ur-3838, F59E12.14, orc-4, JC8.17, rab-1, sap-140,
T24H10.1, kbp-3, chin-1, let-716, Y47D3A.14, hrpf-2, F30F8.1, pqn-80, Y71F9B.6, mir-80, T23G11.11, snpc-4, npp-6, dnj-9, smc-5, ssb-1, imb-3, Y71H2AM.6, mog-7, Y50D4A.5, dli-1, 21ur-14662, D1069.3, W03F9.2, apb-1,
cope-1, C50D2.10, F52D2.7, C16A3.11, wshc-2, rpb-7, npp-13, ufd-2, Y42H9AR.1, pch-2, Y57E12AL.1, rad-54.L, hcp-1, B0361.11, unc-18, F54C9.17, pdhb-1, C34F6.7, skr-16, Y75B12B.16, T11G6.5, larp-1, sta-1, rps-23, emb-1,
rps-10, mrck-1, ZK643.5, R07E5.7, C24H12.4, cap-2, C16A3.6, algn-10, sem-5, imb-2, hxk-2, ints-6, B0205.12, W04B5.5, crn-1, W04B5.3, lpd-2, cdc-48.1, his-68, nol-14, T20D4.13, F46C5.9, 21ur-6245, pigx-1, tgn-38,
clpp-1, smg-1, eif-4A3, ima-2, C40H1.11, F08B6.6, ccm-3, csb-1, wapl-1, mtch-1, K04C2.2, cacn-1, eaf-1, Y37B11A.3, VW02B12L.t1, hst-1, clec-87, T28D6.15, gad-1, atp-4, ska-1, pqn-59, dhs-2, vha-9, Y59E9AL.36,
ttc-37, fbxa-90, C42C1.12, Y65B4BR.10, T24B8.12, K04F10.1, Y54F10BM.13, ymel-1, Y54E10A.11, phf-10, rpn-12, T24G10.2, F16B12.6, wbp-4, T26G10.1, Y39G8B.2, srh-170, rpl-8, Y54G11A.17, linc-33, bcl-7, gyf-1, B0546.4, Y65B4A.8, zfyv-19,
fkb-6, C34C12.8, Y55F3AR.2, fnta-1, Y17G7B.12, 21ur-4621, pigb-1, ska-3, bath-36, snu-66, T19A6.1, glo-4, ruvb-1, WBGene00010429, Y71A12B.13, W05B2.8, Y73F8A.1173, fkb-7, 21ur-3995, uggt-1, C11D2.4, rde-4, eif-1, lpd-3, hcp-3,
rps-13, mdt-22, slc-36.1, Y67D2.5, F59C6.18, ubxn-2, ints-3, F43E2.1, slc-36.4, rpsa-1, strm-1, pcmd-1, C34B7.1, tag-342, nuo-2, Y39A3CL.4, F45E4.6, nse-4, sas-5, prx-1, dcaf-13, calu-2, T25D1.t1, D2005.4, Y57G11C.33,
lin-36, tcab-1, toe-1, F38A1.8, ztf-7, K04C2.t1, hcp-6, rga-4, 21ur-10581, ZK484.10, sec-12, F22D6.14, rbm-3.2, T19A5.8, snx-3, 21ur-10205, sms-2, K03H1.7, F57C2.5, ZK287.11, hda-6, C32D5.11, umps-1, pph-4.1, nfyc-1,
rbg-3, vnut-1, ZK418.5, hrpa-1, F45E12.5, cest-5.1, Y55F3BR.6, praf-3, F27D9.9, K10D2.5, mrps-24, men-1, F58A4.6, C03H5.5, let-19, alg-5, B0250.15, mrrf-1, DL2.2, cup-5, famh-136, Y75B8A.23, F28C6.11, 21ur-12279, rpl-23,
nol-58, fbxa-66, F11A6.3, smgl-2, col-71, W03F8.4, thoc-5, miro-1, K04F10.7, rde-2, bath-39, nola-3, eef-1B.2, moag-4, C17H12.2, rbm-3.1, F01G4.4, sid-1, slc-25A42, prel-1, agt-2, T10B9.11, F29F11.21, rfgp-2, bag-1,
sod-2, Y37E3.27, saps-1, phip-1, drp-1, exoc-7, him-19, vps-24, npp-21, 21ur-14295, htz-1, usp-5, pbs-4, ZK512.4, C37A2.8, K04C2.10, smg-8, glp-4, sams-3, C52E4.14, cee-1, C03A3.2, scc-2, sqv-3, F59A6.11,
mekk-3, F59A7.8, nep-26, T07F8.4, bath-38, grp-1, F33G12.t1, sar-1, mter-4, rpl-38, lin-38, sls-2.2, Y38A10A.8, C16A3.15, fipr-17, C26F1.14, F08F3.8, bli-6, madf-11, rsd-2, mics-1, picd-1, ZK970.10, thoc-3, suco-1,
mcm-2, glit-1, snpn-1, C13C4.12, ints-9, farl-11, cox-5B, gcn-1, larp-5, rbc-2, F20D12.10, zhit-3
